# liminal part of the r8 alar plate

Organism: Mus musculus
Source: Enrichr library Allen Brain Atlas
Set type: genes expressed above or below the brain average in a brain structure
Resource: http://www.brain-map.org/

Up-regulated or higher (301):
Aanat, Abca7, Acly, Acr, Acrbp, Adam19, Adam7, Adam9, Adamdec1, Adamts2, Adamts3, Adora3, Agfg2, Agps, Alms1, Ankrd33, Ankrd35, Ankrd49, Anxa4, Aph1a, Apobec4, Aqp9, Asb6, Aspg, Tat,
Atic, Atmin, Atox1, Atp1b4, Atp4b, Bace2, Bbs7, Bckdk, Bcl7b, Bdkrb2, Bfsp1, Bhmt2, Blmh, Btnl9, C10ORF2, C11ORF73, C5ORF28, C8ORF59, C9ORF173, Cables2, Capn1, Caskin2, Catsper2, Cavin1, Ccdc68,
Ccdc83, Ccl19, Cd151, Cd79b, Cdk2ap1, Cdkl4, Cdkn2d, Cdx2, Cep164, Chrm2, Chrna10, Cisd2, Clcn6, CMTM2, Col14a1, Cops9, Cpne1, Gip, Cxcl10, Cyp2r1, Dad1, Dbh, Dbp, Dcaf15, Dcdc5,
Dcn, Dcun1d4, Ddt, Dennd2c, Dhrs7, Dipk1a, Dnai7, Dnmt3a, Dock8, Dok4, Drc3, Dusp22, Dusp28, Dynlt2b, Eif4b, Eif4enif1, Elovl2, Engase, Esyt1, Etv3, Exosc1, Fam169a, Fance, Fez2, Fgf15,
Fgf20, Fgf21, Fstl1, Galnt12, Gfus, Ghrh, Ghsr, Glb1l, Gls, Gne, Golt1a, Gpha2, Gpr108, Gpr157, Gpr183, Gpr22, Gpr63, Gsc, Gsdmd, Hal, Hapln1, Hars1, Haus1, Hibch, Hmx1,
Hoxa2, Hoxc6, Hsd17b7, Idnk, Idua, Il12rb1, Il18bp, Ing1, Insrr, Iqch, Irf6, Isg15, Itgax, Kcna5, Khk, KIAA0430, Klf1, Klhl24, Klrg2, Krt28, Letmd1, Lgals1, Lipe, Lpin1, Lrrc14,
Lrriq3, Lrriq4, Lrsam1, Lsm3, Lsm4, Lysmd1, Lyzl6, Mall, Mat1a, Mbnl1, Mc4r, Mcc, Mettl14, Mettl15, Mfsd1, Mpz, Mrap2, Mrpl20, Mrps22, MS4A6A, Msgn1, Msto1, Myb, Myh13, Myo1a,
Myo1g, Nbeal2, Nccrp1, Ncoa7, Nrf1, Nfe2l2, Nherf2, Nkrf, Nod1, Nod2, Myc, Nr2c2ap, Nup160, Oas1b, Or13a1, Or13g1, P2rx3, Pak2, Pam16, Parp16, Pcbp3, Pcdhb2, Pdilt, Pex14, Phkg1,
Pigx, Pigz, Pik3cg, Pilrb1, Plaat3, Pms1, Polm, Popdc3, Ppp2r2b, Prss41, Psen1, Pter, Pth1r, Ptprm, Pus7, Qtrt2, Rab2b, Rab32, Rarres1, Rbms1, Reep4, Rgs19, Rgsl1, Rin2, Rnf168,
Rpap1, Rrp12, Sack1b, Samd3, Scand1, Scarb1, Scn9a, Sdr16c5, Sema4a, Septin14, SERPINA3, Setbp1, Siah3, Siglece, Sit1, Slbp, Slc10a1, Slc11a2, Slc15a5, Slc24a1, Slc27a4, Slc35h1, Slc44a3, Slc4a8, Slc6a16,
Slc9a8, Slc9d1, Snx8, Sox5, Spata9, Spint4, Srpk3, Srprb, St3gal3, St8sia4, Stat1, Sycp3, Syk, Tacr2, Tas1r1, Tas1r3, TAS2R1, Tbx21, Tcirg1, Tfpi, Tigd4, Tm2d1, Tmprss5, Tnni1, TP53BP2,
Trex2, Tsc22d4, Tsen54, Txlng, Tyms, Tyw2, Ube2v1, Unc93a, Urb2, Vac14, Veph1, Wdfy4, Wdr81, Wfikkn1, Wnt1, Wnt10b, Wnt2b, Wnt8b, Xkr9, Xpnpep2, Zfp24, Zfp511, Zfp654, ZNF444, ZNF519,
ZNF559-ZNF177

Down-regulated or lower (300):
1700024G13Rik, Abhd13, Acox1, Acp3, Adnp2, Agbl5, Ahsa1, Alas1, Aldh3a2, Alg3, Anapc16, Ankk1, Ano1, Antxr1, Api5, Apip, Apof, Appl2, Aqp3, Araf, Arfgap3, Armc1, As3mt, Aspn, Atf7ip,
Atg13, Atpsckmt, Banp, Bbs9, Blk, C11ORF88, C17ORF98, C19ORF45, C1qa, C1qc, C2ORF72, C7ORF25, C9ORF152, Casp2, Cbx7, Ccn5, Ccnj, Ccnyl1, Cd209b, Cdc42ep2, Cdk17, Cfb, Chac2, Chd3, Cilk1,
Clp1, Cnot6l, Cnpy4, Cntrob, Coch, Cpsf7, Cpxm2, Crip3, Ctsc, Ctsf, Ctsh, CXORF66, Cyyr1, Dapk2, Ddx3x, Dgat2, Dhx8, Dnajc4, Dnase1l3, Dolk, Dpep2, Dpy19l3, Dynlt5, Ect2, Eef1g,
Efcab5, Egfl7, Egfr, Eif4ebp1, Elmo2, Enox1, Eps8l2, Ereg, Esam, Esco1, Exosc10, Fam47c, Fbxl7, Fbxo25, Fbxo4, Fcgr2b, Fkbp1a, Flcn, Fndc8, Foxh1, Fxr2, Galm, Gamt, Gkn1, Gpr3,
Gpx8, Grap, Gsg1, Gucy2c, Hacl2, Hephl1, Hmg20a, Hsd17b4, Ido2, Ifitm3, Ifrd2, Ift38, Il22ra1, Ilk, Itpr1, Katnal1, Kbtbd4, Kcnk15, Kdm5b, KIAA1324, Klf15, Klhdc4, Klhl31, Klk10, Klrg1,
Kmt5b, Lancl3, Lefty2, Lims2, Lrrc3b, Lrrc8b, Lsr, Ltbp1, Lyg2, Lyplal1, Lzic, Macroh2a1, Man1a2, Mast3, Mcfd2, Mcrip1, Mdm4, Mettl25b, Mettl8, Mfng, Mis12, Mmp10, Mmp14, Mmp28, Mov10,
Mpped2, Mprip, Mpv17l2, Mrps16, Mtif2, Mtmr4, Mynn, Myod1, Myt1l, Naa35, Ncf2, Ncln, Ncoa3, Ndel1, Nectin2, Nedd8, Nfkbil1, Nhlh2, Nipal2, Nme7, Nox4, Npepps, Nr2f1, Nsmce4a, Nucks1,
Ocm, Olah, Or4b1, Or56a3, OR5J2, Or9a2, Oxgr1, Pank1, Pcdha7, Pdcd1, Pdx1, Pdzd4, Pglyrp1, Pigyl, Pkm, Plagl1, Pnma2, Polr3f, Pomgnt1, Pop1, Pprc1, Prdm9, Prss33, Psmg3, Ptges2,
Ptgis, Ptk2, Ptprn2, Rbbp7, Rfwd3, Rhbdl1, Rhobtb2, Rictor, Rln1, Rmi1, Rnase12, Rpe65, Rpgr, Rpl11, Rsbn1, Rsph14, Rtl6, Sap30bp, Sar1a, Sash3, Sdccag8, Sdhc, Sell, Sema4c, Senp2,
Serpinb11, Sap130, Sh3gl3, Sh3kbp1, Shisa2, Sidt2, Sike1, Slc16a13, Slc22a1, Slc23a1, Gda, Slc25a35, Slc39a1, Slc46a2, Slc6a1, Slc6a20b, Snai1, Snrnp70, Snx15, Spata1, Spata2, Spcs1, Spg21, Spink1, Sqor,
Srpx2, Srsf7, St6gal1, Stat6, Sulf2, Svbp, Syne2, Sys1, Tab2, Tbc1d13, Tbc1d20, Tceanc, Tdp1, Tdrkh, Tef, Tjp2, Tll1, Tmem119, Tmem17, Tmem245, Tmem82, Tollip, Tom1, Tpsg1, Tram1,
Trappc9, Tspyl1, Ttc8, Tubgcp5, Ubqlnl, Ugt2a2, Ugt2b5, Unc79, Upb1, Upk3a, Utp23, Vgll2, Wdr38, Wls, Xpo1, Xrcc2, Zbtb33, Zbtb8b, Zc3h10, Zdhhc23, Zfp664, Zfpl1, ZNF267, ZNF334, ZNF644
